# positive regulation of protein localization to cell surface (GO:2000010)

Organism: Homo sapiens
Source: miEAA, GO Annotations mature

microRNAs (2):
- hsa-miR-520b-3p
- hsa-miR-520e-3p
